Organism: Candida albicans SC5314
Source: Gene Ontology annotations
Aspect: biological process
Evidence codes: IMP mutant phenotype

Genes annotated directly (2):
- CDC53 (cullin): acts upstream of or within, IMP PMID:19270112
- STP2 (Stp2p): acts upstream of or within, IMP PMID:41060011

Further genes annotated to more specific terms (1):
PUT3

GO term: regulation of amino acid metabolic process
Any process that modulates the frequency, rate or extent of the chemical reactions and pathways involving amino acids.
Identifier: GO:0006521
Synonyms: regulation of amino acid metabolism
Parent terms: is a regulation of primary metabolic process
Regulates: regulates amino acid metabolic process
Child terms with annotated genes: positive regulation of amino acid metabolic process (1); regulation of amino acid biosynthetic process (1); regulation of L-proline catabolic process (1)
